CIC-DUX Sarcoma
Homo sapiens, DisGeNET, all sources

UMLS: C3899764
Class: Neoplastic Process

Score below 0.1, mostly text-mined (8):
- CIC (capicua transcriptional repressor)
- ETV4 (ETS variant transcription factor 4)
- EWSR1 (EWS RNA binding protein 1)
- FOXO4 (forkhead box O4)
- NFATC2 (nuclear factor of activated T cells 2)
- SMARCA4 (SWI/SNF related BAF chromatin remodeling complex subunit ATPase 4)
- BCOR (BCL6 corepressor)
- NUTM2A (NUT family member 2A)
